MIXL1 (Mix paired-like homeobox)
Homo sapiens, ChEA3 tissue library, innate immunity

Content: genes co-expressed with the factor in samples of this tissue

Co-expressed genes (300):
BTBD7P1, RP11-154D6.2, RDH16, LPIN3, EFCAB3, MRPS17P1, SERPINA10, TPD52L1, HYKK, DENND2C, KIR3DX1, RP11-307A17.2, EYS, LRRC74B, PLIN5, HERC2P8, NPAP1, CTCFL, MOBP, SPATA4, HERC2P5, IYD, HTN3, CDH7, DCDC1,
ZFP42, TRPM6, SLC9A4, NOG, SLC19A4P, RPS2P45, OPRD1, MEIOC, SLCO1A2, GADL1, POTEI, GPR83, RASSF6, GPLD1, RP11-749H20.3, EFCAB6, AP002962.1, ACSBG1, TSPAN10, CYP27C1, SEC14L6, ZNF493, ROCK1P1, CHEK2P3, CCDC169,
GALR1, NOS1, ELAPOR1, RP11-432L12.1, PTPN3, TOGARAM2, CTD-2554C21.2, IGFL4, EML6, PROM2, ZNF321P, NXNL2, ADGRD2, PKD1L2, AC097463.2, EPPIN, FBXL18, AC008072.1, TMEM40, RP11-363E6.1, FOXL2NB, RHD, KIF6, MTND4LP30, ACSM2B,
GCNT3, ADGRF1, PLPP2, RP11-153I24.5, CCL28, ZNF716, FUT1, TRAPPC3L, KCNV1, SLC2A4, RP11-313J2.1, RP11-217O12.1, CYP1A2, STK31, HSD17B2, OR4C7P, SPINK9, RP11-536P16.8, KLRD1, ZNF70, CCDC198, GREB1, CFAP221, OR7D2, MYO3B,
ASB4, RP5-994D16.11, DEFA11P, UNC13C, RP11-586D19.1, CATSPERG, TMEM116, TPRXL, KCNE4, SPATA6L, SACK1F, CTD-2521M24.4, HMGB1P22, C4BPB, CTC-339O9.2, SLC1A6, RASEF, RP3-499B10.3, PDE11A, SLC28A2, TCF23, RP11-617J18.1, TMC7, LRRTM4, RP11-628J14.1,
NCMAP, GYG2P1, PCDHB11, RP11-402K9.1, ZNF383, POLN, ABHD1, RP11-463M14.1, CYP3A43, MTCYBP6, ZNF774, APOBEC3D, RP11-802H3.1, LMOD3, LRAT, DPPA3P3, PPP1R13L, MTCO2P24, RP13-619I2.2, CYB5R5, NOX4, CHST6, ZNF490, XKR9, TRPV3,
PDE6A, RP11-111M22.2, C8orf34, CYP2B6, FAM221A, ZNF483, FAM153B, AL023875.1, TPH2, PDE4C, GRM6, PLXDC1, RP11-496I2.8, ATP10B, PGCKA1, TRIML2, OR51E2, ZNF440, SLC2A11, TFAP4, AC007326.1, CLEC3A, MSANTD1, MEMO1P5, CORIN,
KRTAP21-3, RP11-185J20.2, CYP4A27P, LRRC74BNL, GSG1, OR7L1P, RP3-449O17.1, LDHAL6CP, SLC22A25, ATP5MGL, MRPS18BP1, PDZD7, AC010518.3, CTC-550B14.10, CCDC122, CLPTM1LP1, GNRHR2, PTCHD1, OLA1P3, RAB28P1, KRTAP23-1, RPL21P135, POTEC, CCNB3P1, ANKRD36BP2,
ZBTB8B, ASPA, SPIRE2, ZNF273, RP11-308D16.2, SFXN2, RP11-101E5.2, RBFOX3, MCF2L2, SMIM31, RP11-19P22.3, EFCAB12, CTD-2026D20.3, C6orf141, LYPD5, KLC3, RP11-551L14.4, RP11-452D2.2, MANSC1, HTN1, KRTAP20-1, GLIPR1L2, HSFY5P, LINC02898, MINAR2,
RNF222, PCDHB1, CFAP97D1, TRIM58, SLC35D4, RP11-526A4.1, MGAT4C, AARD, FGF13, RP6-166C19.22, ZDHHC15, SLC3A1, GSTO2, METTL8, CYP4F3, RP11-179A10.2, MYCBPAP, BNIP3P28, RPL34P29, STPG1, SERPINA7P1, ALG14, ZNF19, RP11-157B13.1, RP11-157B13.14,
SIM2, MS4A1, TPTE2P2, CYP2C9, RP11-424E7.5, RP11-44F14.1, FAM153CP, IQANK1, SLC24A2, ANXA13, AC016712.1, ZNF665, AC008686.1, USHBP1, GTF2IP7, FBXO15, LPAL2, DOCK8-AS1, AC004129.7, NANOG, DGKB, PLA2R1, MMS22L, LRRC2, TYRO3,
ZNF99, GDPGP1, YWHAQP9, USP17L19, TMEM78, KRTAP19-7, WTIP, CIMIP5, EFCAB5, C1orf167, PRRC2CP1, ACOXL, RP11-341G2.3, MOGAT3, A2ML1, RAB11AP2, GRAMD4P3, ANKRD30B, CTD-3216D2.4, MYH7B, SPC25, RP11-15G8.1, AC068287.1, SHOX, MTND1P18
